Organism: Arabidopsis thaliana
Source: Gene Ontology annotations
Aspect: biological process
Evidence codes: IEP expression pattern; IMP mutant phenotype

Genes annotated directly (3):
- CP12-2 (CP12 domain-containing protein 2): involved in, IEP PMID:18974062
- ERF73 (Integrase-type DNA-binding superfamily protein): involved in, IMP PMID:21398256
- CP12-3 (CP12 domain-containing protein 3): involved in, IEP PMID:18974062

Shown not to apply (1):
- CP12-1 (CP12 domain-containing protein 1): involved in, IEP PMID:18974062

GO term: cellular response to anoxia
Any process that results in a change in state or activity of a cell (in terms of movement, secretion, enzyme production, gene expression, etc.) as a result of a stimulus indicating a decline in oxygen levels to trace amounts, <0.1%.
Identifier: GO:0071454
Synonyms: cellular response to anaerobic conditions; cellular response to anoxic stress
Parent terms: is a cellular response to stress; is a response to anoxia; is a cellular response to decreased oxygen levels
